2 iron, 2 sulfur cluster binding
Macaca mulatta, Gene Ontology annotations

Binding to a 2 iron, 2 sulfur (2Fe-2S) cluster; this cluster consists of two iron atoms, with two inorganic sulfur atoms found between the irons and acting as bridging ligands.

Identifier: GO:0051537
Synonyms: 2 Fe 2 S cluster binding; 2 iron, 2 sulphur cluster binding; 2Fe-2S cluster binding; diiron disulfide cluster binding; diiron disulphide cluster binding; iron-sulfur cluster 2Fe-2S binding
Parent terms: is a iron-sulfur cluster binding
Aspect: molecular function
Evidence codes: IBA biological aspect of ancestor; IEA electronic annotation

Genes annotated directly (3):
- CISD2 (CDGSH iron sulfur domain 2): enables, IEA; IBA
- FXN (frataxin): enables, IBA; IEA
- RFESD (Rieske Fe-S domain containing): enables, IEA; IBA

Genes annotated directly: enables, IEA (21):
- UQCRFS1 (ubiquinol-cytochrome c reductase, Rieske iron-sulfur polypeptide 1)
- A0A5F8AHJ1
- LOC705178 (cytochrome b-c1 complex subunit Rieske, mitochondrial)
- NFU1 (NFU1 iron-sulfur cluster scaffold)
- CIAPIN1 (cytokine induced apoptosis inhibitor 1)
- SDHB (succinate dehydrogenase complex iron sulfur subunit B)
- CISD3 (CDGSH iron sulfur domain 3)
- AOX4 (aldehyde oxidase 4)
- CISD1 (CDGSH iron sulfur domain 1)
- AOX1 (aldehyde oxidase 1)
- AIFM3 (apoptosis inducing factor mitochondria associated 3)
- AOX2 (aldehyde oxidase 2)
- GLRX3 (glutaredoxin 3)
- FDX2 (ferredoxin 2)
- CMAH (cytidine monophospho-N-acetylneuraminic acid hydroxylase)
- SLC25A39 (solute carrier family 25 member 39)
- FDX1 (ferredoxin 1)
- BOLA2B (bolA family member 2B)
- LOC700087
- XDH (xanthine dehydrogenase)
- UBE2D1 (ubiquitin conjugating enzyme E2 D1)

Genes annotated directly: enables, IBA (4):
A0A5F8A7R5, ISCA1, ISCA2, ISCU
